Organism: Drosophila melanogaster
Source: FlyEnrichr library GO Biological Process GeneRIF Predicted zscore
Set type: genes predicted for the term from their co-expression with genes already linked to it

Genes (80):
- Dab (Disabled)
- Gfrl (Glial cell line-derived neurotrophic family receptor-like)
- miple1 (midkine and pleiotrophin 1)
- siz (schizo)
- Pde6 (Phosphodiesterase 6)
- CaMKII (Calcium/calmodulin-dependent protein kinase II)
- cmpy (crimpy)
- Syn (Synapsin)
- Nrx-1 (Neurexin 1)
- lap (like-AP180)
- sdt (stardust)
- Aplip1 (APPL-interacting protein 1)
- Pur-alpha (Purine-rich binding protein-alpha)
- Nep4 (Neprilysin 4)
- DopEcR (Dopamine/Ecdysteroid receptor)
- tutl (turtle)
- Cadps (Calcium-dependent secretion activator)
- Mhcl (Myosin heavy chain-like)
- GluClalpha (Glutamate-gated chloride channel subunit alpha)
- Lar (Leukocyte-antigen-related-like)
- rut (rutabaga)
- Nep3 (Neprilysin 3)
- Fife (fife)
- rg (rugose)
- tau (tau)
- pan (pangolin)
- CASK (CASK)
- 2mit (2mit)
- EndoA (Endophilin A)
- unc79 (uncoordinated 79)
- ltl (larval translucida)
- Pka-C1 (Protein kinase, cAMP-dependent, catalytic subunit 1)
- Rbp (RIM-binding protein)
- Schip1 (Schwannomin interacting protein 1)
- unc-104 (uncoordinated-104)
- qvr (quiver)
- comt (comatose)
- Nlg3 (Neuroligin 3)
- Sh (Shaker)
- dnr1 (defense repressor 1)
- syd (sunday driver)
- 5-HT1A (5-hydroxytryptamine (serotonin) receptor 1A)
- nwk (nervous wreck)
- unc80 (uncoordinated 80)
- csw (corkscrew)
- Rab3 (Rab3)
- Nmdar1 (NMDA receptor 1)
- cpx (complexin)
- brp (bruchpilot)
- pHCl-1 (pH-sensitive chloride channel 1)
- RhoGAP100F (Rho GTPase activating protein at 100F)
- mGluR (metabotropic Glutamate Receptor)
- Ace (Acetylcholine esterase)
- Khc-73 (Kinesin heavy chain 73)
- na (narrow abdomen)
- Octalpha2R (alpha2-adrenergic-like octopamine receptor)
- Syt1 (Synaptotagmin 1)
- sgg (shaggy)
- nSyb (neuronal Synaptobrevin)
- Appl (beta amyloid protein precursor-like)
- Ca-alpha1D (Ca[2+]-channel protein alpha[[1]] subunit D)
- Snap25 (Synaptosomal-associated protein 25kDa)
- sNPF (short neuropeptide F precursor)
- List (Lithium-inducible SLC6 transporter)
- stmA (stambha A)
- Plc21C (Phospholipase C at 21C)
- Dscam2 (Down syndrome cell adhesion molecule 2)
- shi (shibire)
- Cow (Carrier of Wingless)
- Actbeta (Activin-beta)
- Hs3st-A (Heparan sulfate 3-O sulfotransferase-A)
- Oamb (Octopamine receptor in mushroom bodies)
- wit (wishful thinking)
- Nlg2 (Neuroligin 2)
- Dop1R2 (Dopamine 1-like receptor 2)
- Alk (Anaplastic lymphoma kinase)
- Syt4 (Synaptotagmin 4)
- Shal (Shaker cognate l)
- Ggamma1 (G protein gamma subunit 1)
- NaCP60E (Na channel protein 60E)

Gene set: regulation of trehalose metabolic process (GO:0090062)
